GO term: galactomannan binding
Species: Macaca mulatta
Database: Gene Ontology annotations
Description: Binding to galactomannan.
Identifier: GO:2001072
Parent terms: is a heteropolysaccharide binding
Aspect: molecular function
Evidence codes: IEA electronic annotation

Genes annotated directly (1):
- SFTPD (surfactant protein D): enables, IEA
